# arthrogryposis multiplex congenita 5

Organism: Homo sapiens
Source: GenCC gene-disease validity submissions

Genes (1):
- TOR1A (torsin family 1 member A): moderate (autosomal recessive, Ambry Genetics); strong (autosomal recessive, Labcorp Genetics (formerly Invitae)) PMID:16364891 PMID:28516161; strong (autosomal recessive, PanelApp Australia) PMID:9288096 PMID:18477710; definitive (autosomal recessive, G2P) PMID:28516161 PMID:30244176

Identifier: MONDO:0100218
